Organism: Rattus norvegicus
Source: Gene Ontology annotations
Aspect: molecular function
Evidence codes: IEA electronic annotation; ISO sequence orthology; ISS sequence or structural similarity

Genes annotated directly (1):
- Mocs2 (molybdenum cofactor synthesis 2): contributes to, ISS; IEA; ISO | enables, IEA; ISS; ISO

GO term: molybdopterin synthase activity
Catalysis of the conversion of precursor Z to molybdopterin, the final step in molybdopterin biosynthesis.
Identifier: GO:0030366
Parent terms: is a sulfurtransferase activity
